# HS766T

Organism: Homo sapiens
Source: Harmonizome dataset CCLE Cell Line Gene Mutation Profiles
Set type: cell line
Association: gene-cell line associations by mutation of gene in cell line
Measurement: gene mutation by hybrid capture sequencing

Human pancreatic cancer cell line. (BRENDA Tissue and Enzyme Source Ontology, BTO_0003267)

Genes (78):
MECOM ARID1A NR1H2 FGF19 MAPK4 STK31 TMEM123 MSH3 TTBK1 VEGFC NCAM1 NPR1 FN1 PRKDC FLI1 GRIA3 RPS6KL1 TACC3 USP6 RECQL4 AMER1 MLLT3 ITPR2 CYLD AKAP12
PIKFYVE FANCG PDE4DIP ITGB1 ADAM17 CACNB2 CLTCL1 CARD11 BMP4 XPO4 EDN1 MAP3K14 FMN2 SLC29A1 ALPK2 CDKN2A TEC TOP2B RAPGEF2 MAML3 SNRK MUC1 ITIH6 CHIC2 KMT2A
CASP9 TTN CEP43 BCR KRAS SIK2 ASTN1 CDK11B GUCY2C SOX2 ILK NEK3 DACH1 SP140 HNF1A KMT2C PAX3 TFEB ABL1 CDKL5 MAF TNNI3K INHBA LZTR1 MAP3K1
ADAM28 CDK18 KCNH2
